Organism: Homo sapiens
Source: Gene Ontology annotations
Aspect: molecular function
Evidence codes: IDA direct assay

Genes annotated directly (1):
- DLST (dihydrolipoamide S-succinyltransferase): enables, IDA PMID:29191460

GO term: dihydrolipoyllysine-residue glutaryltransferase activity
Catalysis of the reaction: N6-[(R)-dihydrolipoyl]-L-lysyl-[protein] + glutaryl-CoA = CoA + N6-[(R)-S8-glutaryldihydrolipoyl]-L-lysyl-[protein].
Identifier: GO:0120571
Parent terms: is a acyltransferase activity, transferring groups other than amino-acyl groups
